# axon midline choice point recognition

Organism: Macaca mulatta
Source: Gene Ontology annotations
Aspect: biological process
Evidence codes: IBA biological aspect of ancestor; IEA electronic annotation

The recognition of molecules at the central nervous system midline choice point by an axon growth cone; this choice point determines whether the growth cone will cross the midline.

Genes annotated directly (3):
- ROBO1 (roundabout guidance receptor 1): involved in, IEA; IBA
- ROBO2 (roundabout guidance receptor 2): involved in, IBA
- ROBO3 (roundabout guidance receptor 3): involved in, IBA; IEA

Identifier: GO:0016199
Parent terms: is a axon choice point recognition
